Organism: Homo sapiens
Source: GeneSigDB
Tissue: Skin
Study organism: Human
Platform: Custom cDNA Array
Source paper: PMID 17409456, Table41

Genes (19):
- AKT1S1 (AKT1 substrate 1)
- APLP2 (amyloid beta precursor like protein 2)
- CD63 (CD63 molecule)
- CDH10 (cadherin 10)
- CHN1 (chimerin 1)
- EMP1 (epithelial membrane protein 1)
- ENC1 (ectodermal-neural cortex 1)
- KIT (KIT proto-oncogene, receptor tyrosine kinase)
- MAGEA6 (MAGE family member A6)
- MAL (mal, T cell differentiation protein (MAL blood group))
- MITF (melanocyte inducing transcription factor)
- OLIG2 (oligodendrocyte transcription factor 2)
- PCDH9 (protocadherin 9)
- PDGFRA (platelet derived growth factor receptor alpha)
- PMP22 (peripheral myelin protein 22)
- PTPRZ1 (protein tyrosine phosphatase receptor type Z1)
- S100A10 (S100 calcium binding protein A10)
- SDCBP (syndecan binding protein)
- SELENOP (selenoprotein P)

Signature: Skin_Alonso07_22genes
Table 4. Melanoma and neural-related genes
